Gene list: RERFLCSQ1
Species: Homo sapiens
Database: Harmonizome dataset CCLE Cell Line Gene Mutation Profiles
Description: cell line derived from lung (Cancer Cell Line Encyclopedia)
Set type: cell line
Association: gene-cell line associations by mutation of gene in cell line
Measurement: gene mutation by hybrid capture sequencing

Genes (88):
- ADGRG4 (adhesion G protein-coupled receptor G4)
- NR1H2 (nuclear receptor subfamily 1 group H member 2)
- PRKDC (protein kinase, DNA-activated, catalytic subunit)
- MEF2A (myocyte enhancer factor 2A)
- STARD3 (StAR related lipid transfer domain containing 3)
- HSP90B1 (heat shock protein 90 beta family member 1)
- FLI1 (Fli-1 proto-oncogene, ETS transcription factor)
- MSH3 (mutS homolog 3)
- ILK (integrin linked kinase)
- TMEM123 (transmembrane protein 123)
- SEPTIN3 (septin 3)
- VPS13B (vacuolar protein sorting 13 homolog B)
- ZNF276 (zinc finger protein 276)
- PGR (progesterone receptor)
- FMN2 (formin 2)
- NEK3 (NIMA related kinase 3)
- MAML3 (mastermind like transcriptional coactivator 3)
- FN1 (fibronectin 1)
- BCL9 (BCL9 transcription coactivator)
- PMS1 (PMS1 homolog 1, mismatch repair system component)
- TRPS1 (transcriptional repressor GATA binding 1)
- RECQL4 (RecQ like helicase 4)
- ITPR2 (inositol 1,4,5-trisphosphate receptor type 2)
- MAP3K1 (mitogen-activated protein kinase kinase kinase 1)
- HIF1A (hypoxia inducible factor 1 subunit alpha)
- UBE3B (ubiquitin protein ligase E3B)
- ABCA3 (ATP binding cassette subfamily A member 3)
- TEC (tec protein tyrosine kinase)
- CHD8 (chromodomain helicase DNA binding protein 8)
- ABL2 (ABL proto-oncogene 2, non-receptor tyrosine kinase)
- TGFB2 (transforming growth factor beta 2)
- GRK7 (G protein-coupled receptor kinase 7)
- CACNB2 (calcium voltage-gated channel auxiliary subunit beta 2)
- GUCY2C (guanylate cyclase 2C)
- MPL (MPL proto-oncogene, thrombopoietin receptor)
- PLEKHA5 (pleckstrin homology domain containing A5)
- KMT2C (lysine methyltransferase 2C)
- KLK7 (kallikrein related peptidase 7)
- CAMKK2 (calcium/calmodulin dependent protein kinase kinase 2)
- DGKB (diacylglycerol kinase beta)
- IRAK3 (interleukin 1 receptor associated kinase 3)
- NFIA (nuclear factor I A)
- MAP3K14 (mitogen-activated protein kinase kinase kinase 14)
- VEGFC (vascular endothelial growth factor C)
- DACH1 (dachshund family transcription factor 1)
- EPHA6 (EPH receptor A6)
- FBN2 (fibrillin 2)
- BMP2K (BMP2 inducible kinase)
- NPR1 (natriuretic peptide receptor 1)
- LRP2 (LDL receptor related protein 2)
- PDE4DIP (phosphodiesterase 4D interacting protein)
- CLP1 (cleavage factor polyribonucleotide kinase subunit 1)
- AAK1 (AP2 associated kinase 1)
- CEP43 (centrosomal protein 43)
- FLNC (filamin C)
- STK4 (serine/threonine kinase 4)
- ALS2 (alsin Rho guanine nucleotide exchange factor ALS2)
- KALRN (kalirin RhoGEF kinase)
- NCAM1 (neural cell adhesion molecule 1)
- DYRK1A (dual specificity tyrosine phosphorylation regulated kinase 1A)
- TP63 (tumor protein p63)
- MYLK (myosin light chain kinase)
- CLTCL1 (clathrin heavy chain like 1)
- NEK1 (NIMA related kinase 1)
- CDK11B (cyclin dependent kinase 11B)
- CSMD3 (CUB and Sushi multiple domains 3)
- TTN (titin)
- KAT6B (lysine acetyltransferase 6B)
- NF1 (neurofibromin 1)
- STK31 (serine/threonine kinase 31)
- PIK3CG (phosphatidylinositol-4,5-bisphosphate 3-kinase catalytic subunit gamma)
- ADAM28 (ADAM metallopeptidase domain 28)
- AKAP12 (A-kinase anchoring protein 12)
- FGFR4 (fibroblast growth factor receptor 4)
- CDH11 (cadherin 11)
- GRIA3 (glutamate ionotropic receptor AMPA type subunit 3)
- FOXP1 (forkhead box P1)
- NCOA3 (nuclear receptor coactivator 3)
- PIK3C2A (phosphatidylinositol-4-phosphate 3-kinase catalytic subunit type 2 alpha)
- MLLT10 (MLLT10 histone lysine methyltransferase DOT1L cofactor)
- ID1 (inhibitor of DNA binding 1)
- HNF1A (HNF1 homeobox A)
- TIE1 (tyrosine kinase with immunoglobulin like and EGF like domains 1)
- AURKC (aurora kinase C)
- EP300 (EP300 lysine acetyltransferase)
- PIK3CA (phosphatidylinositol-4,5-bisphosphate 3-kinase catalytic subunit alpha)
- ADAMTS18 (ADAM metallopeptidase with thrombospondin type 1 motif 18)
- PAX3 (paired box 3)
